Term: primary ovarian insufficiency 1
Species: Homo sapiens
Database: DISEASES (Jensen lab), knowledge channel; confidence from 1 to 5
Description: A primary ovarian insufficiency that has material basis in premutations in the FMR1 gene on chromosome Xq27.3, within a region defined as POF1 (Xq26-q28).
Identifier: DOID:0080857
Synonyms: FMR1-related primary ovarian insufficiency; fragile X-associated primary ovarian insufficiency; Fragile X Premature Ovarian Failure; POF1; premature ovarian failure 1
Parent terms: is a X-linked monogenic disease; is a primary ovarian insufficiency

Genes annotated directly (1):
- FMR1 (fragile X messenger ribonucleoprotein 1): confidence 5, MedlinePlus
